Organism: Homo sapiens
Source: Enrichr library Rummagene transcription factors
Set type: gene sets mined from supplementary tables of open-access papers
Resource: https://rummagene.com/

Genes (35):
- ZNF117 (zinc finger protein 117)
- ZNF207 (zinc finger protein 207)
- ZNF213 (zinc finger protein 213)
- ZNF219 (zinc finger protein 219)
- ZNF23 (zinc finger protein 23)
- ZNF235 (zinc finger protein 235)
- ZNF236 (zinc finger protein 236)
- ZNF248 (zinc finger protein 248)
- ZNF250 (zinc finger protein 250)
- ZNF251 (zinc finger protein 251)
- ZNF274 (zinc finger protein 274)
- ZNF280B (zinc finger protein 280B)
- ZNF286A (zinc finger protein 286A)
- ZNF286B (zinc finger protein 286B (pseudogene))
- ZNF3 (zinc finger protein 3)
- ZNF346 (zinc finger protein 346)
- ZNF362 (zinc finger protein 362)
- ZNF382 (zinc finger protein 382)
- ZNF383 (zinc finger protein 383)
- ZNF384 (zinc finger protein 384)
- ZNF385B (zinc finger protein 385B)
- ZNF407 (zinc finger protein 407)
- ZNF418 (zinc finger protein 418)
- ZNF426 (zinc finger protein 426)
- ZNF451 (zinc finger protein 451)
- ZNF473 (zinc finger protein 473)
- ZNF490 (zinc finger protein 490)
- ZNF595 (zinc finger protein 595)
- ZNF708 (zinc finger protein 708)
- ZNF716 (zinc finger protein 716)
- ZNF718 (zinc finger protein 718)
- ZNF726 (zinc finger protein 726)
- ZNF728 (zinc finger protein 728)
- ZNF732 (zinc finger protein 732)
- ZNF90 (zinc finger protein 90)

Gene set: PMC9724253-12920 2022 1407 MOESM1 ESM.pdf-197-ZNF20 ZNF20
Study: PMC9724253
